Organism: Caenorhabditis elegans
Source: WormEnrichr library Coexpression Predicted GO Molecular Function 2018
Set type: genes predicted for the term from their co-expression with genes already linked to it

Genes (200):
cdc-25.4 his-70 ctsa-1.2 flr-4 T21G5.1 Y69E1A.3 nte-2 fog-3 gad-3 Y18D10A.23 abt-1 kmo-2 W03G9.5 F33D11.7 marc-2 kgb-2 F57B9.8 W03D8.8 cgt-2 spe-41 B0207.7 mps-3 ubc-24 ttbk-8.1 F22B3.8
ZK354.2 fat-6 T05A7.6 zipt-2.1 C25A8.5 wht-8 M05D6.1 Y38H8A.4 Y51B9A.9 lipl-5 B0218.5 ZK622.1 fat-5 prmt-7 wht-4 ugt-43 htas-1 C14C10.1 Y39G8C.2 cyp-34A9 cpr-6 ZK354.6 C14A4.13 spe-8 arl-1
F35C11.3 cpr-9 mab-3 F38E1.3 W02H5.8 F32B4.2 F26A1.3 gskl-2 wht-6 best-25 C55C3.4 C05C12.1 scrm-6 ZK666.8 C50F4.10 F59A3.8 prp-39 str-225 C52E4.7 C18H7.4 ttbk-2.1 rnh-1.1 cpt-3 ZC581.2 F26E4.5
C28A5.6 asp-17 Y51A2D.8 ugt-6 Y44A6D.5 T25B9.4 pdi-1 K09E4.1 T06C10.3 spp-1 dhhc-12 ula-1 lov-1 F21F3.2 spe-6 F36H12.9 asp-3 tag-329 mib-1 C10C5.4 fat-4 F59A6.4 tag-314 F26A1.4 zipt-2.3
wht-5 srp-2 best-20 F23C8.7 Y40H7A.10 dach-1 H05L14.1 kin-5 gbh-2 C27D8.1 cest-1.2 K09B11.5 W02B12.12 C27D6.11 anp-1 cpz-1 ftn-2 spp-5 spe-10 T11F8.4 ZK507.3 ssp-19 asp-5 K07A3.3 M7.7
smf-3 R11E3.1 mctp-1 spe-21 C49C8.1 elo-8 F53C3.1 spe-55 ugt-51 R05H5.4 tba-7 abt-5 nkb-2 ttbk-2.2 kin-26 Y69F12A.1 nape-2 fat-2 lgmn-1 pkd-2 Y116A8C.24 cest-2.2 frk-1 F41G3.5 asp-4
ZC581.7 gba-4 C27A7.5 cpb-2 C34B2.3 T25B9.5 ZK507.1 C10G11.8 F35C8.5 pck-3 klp-17 spe-4 cpr-4 T19D12.5 inx-9 T15B12.2 Y51A2D.1 acl-12 C08F8.6 Y32F6A.5 Y7A5A.1 T05F1.8 glc-1 ZK550.6 ugt-7
Y43F8B.19 F23C8.8 R08F11.1 tag-344 ugt-53 K11C4.1 T05C12.1 C55B7.10 F25F2.1 R10D12.10 asp-6 K06H7.8 C06A8.6 ZK970.8 elo-7 asp-1 cyn-2 tag-191 kin-24 sgk-1 ttbk-8.2 clp-3 Y71G12B.27 W01B6.5 acl-13

Set: peptidase activator activity involved in apoptotic process (GO:0016505)
